mir-3084
Rattus norvegicus, miEAA, miRBase Family precursor

microRNAs (5):
rno-mir-3084a-3, rno-mir-3084a-2, rno-mir-3084a-4, rno-mir-3084b, rno-mir-3084a-1
